# response to ethanol

Organism: Escherichia coli K-12
Source: Gene Ontology annotations
Aspect: biological process
Evidence codes: IDA direct assay; IEP expression pattern; IMP mutant phenotype

Any process that results in a change in state or activity of a cell or an organism (in terms of movement, secretion, enzyme production, gene expression, etc.) as a result of an ethanol stimulus.

Genes annotated directly (3):
- adhP (ethanol dehydrogenase/alcohol dehydrogenase): acts upstream of or within, IEP PMID:10406936
- uspB (universal stress protein B): acts upstream of or within, IMP PMID:9829921
- aldB (aldehyde dehydrogenase B): acts upstream of or within, IDA PMID:15659684

Further genes annotated to more specific terms (1):
ycfJ

Identifier: GO:0045471
Parent terms: is a response to alcohol
Child terms with annotated genes: cellular response to ethanol (1)
